Organism: Caenorhabditis elegans
Source: WormEnrichr library Coexpression Predicted GO Biological Process 2018
Set type: genes predicted for the term from their co-expression with genes already linked to it

Genes (143):
- ncr-1 (NPC intracellular cholesterol transporter 1 homolog 1)
- dlk-1 (Mitogen-activated protein kinase kinase kinase dlk-1)
- mrp-1 (ABC-type glutathione-S-conjugate transporter)
- hlh-11 (Helix-loop-helix protein 11)
- acox-3 (Acyl-coenzyme A oxidase acox-3)
- maoc-1 (MaoC-like domain-containing protein)
- pbo-4 (Na(+)/H(+) exchanger protein 7)
- Y32F6A.4 (Amino acid transporter transmembrane domain-containing protein)
- apy-1 (Apyrase apy-1)
- twk-8 (Potassium channel domain-containing protein)
- ctl-1 (Catalase-2)
- sma-10 (Leucine-rich repeats and immunoglobulin-like domains protein sma-10)
- egl-15 (Myoblast growth factor receptor egl-15;receptor protein-tyrosine kinase)
- pod-2 (acetyl-CoA carboxylase;biotin carboxylase)
- unc-82 (Protein kinase domain-containing protein)
- nkb-3 (Sodium/potassium-transporting ATPase subunit beta;putative sodium/potassium-transporting ATPase subunit beta-3)
- pept-1 (Peptide transporter family 1)
- itr-1 (Inositol 1,4,5-trisphosphate receptor itr-1)
- Y38F2AR.12 (5-oxoprolinase;Hydantoinase B/oxoprolinase domain-containing protein)
- ctsa-3.1 (Serine carboxypeptidase ctsa-3.1)
- B0303.11 (Solute carrier family 12 protein B0303.11)
- him-4 (EGF-like domain-containing protein;Ig-like domain-containing protein)
- haf-4 (ABC-type antigen peptide transporter)
- gon-2 (LSDAT_euk domain-containing protein;Transient receptor potential channel)
- mlc-1 (Myosin regulatory light chain 1)
- gta-1 (putative 4-aminobutyrate aminotransferase, mitochondrial)
- fbl-1 (Fibulin-1)
- gas-1 (putative NADH dehydrogenase)
- slc-36.2 (Amino acid transporter transmembrane domain-containing protein)
- C14H10.3 (Pyridoxal-dependent decarboxylase domain-containing protein 1)
- acox-1.1 (Acyl-coenzyme A oxidase acox-1.1)
- T04B8.5 (Solute carrier family 12 member 9)
- C38H2.2 (Glycoprotein-N-acetylgalactosamine 3-beta-galactosyltransferase 1)
- tax-6 (Serine/threonine-protein phosphatase 2B catalytic subunit)
- ace-2 (Carboxylic ester hydrolase)
- camt-1 (Calmodulin-binding transcription activator homolog 1)
- vha-5 (V-type proton ATPase 116 kDa subunit a 2)
- catp-7 (Cation-transporting ATPase)
- R07E3.1 (Papain family cysteine protease;Pept_C1 domain-containing protein)
- csq-1 (Calsequestrin)
- acl-7 (Phospholipid/glycerol acyltransferase domain-containing protein)
- gon-1 (A disintegrin and metalloproteinase with thrombospondin motifs gon-1;Peptidase M12B domain-containing protein)
- Y32F6B.1 (Solute carrier organic anion transporter family member)
- AC3.5 (Aminopeptidase;Aminopeptidase-like protein AC3.5)
- tmem-135 (Transmembrane protein 135 homolog)
- cpt-2 (Calponin-homology (CH) domain-containing protein;Choline/carnitine acyltransferase domain-containing protein)
- egl-44 (TEA domain-containing protein;Transcription enhancer factor-like protein egl-44)
- gtl-1 (TRPM SLOG domain-containing protein)
- K02F3.2 (putative calcium-binding mitochondrial carrier K02F3.2)
- F56F10.1 (Putative serine protease F56F10.1)
- zipt-2.1 (Zinc transporter ZIP3)
- myrf-1 (Myelin regulatory factor homolog 1, N-terminal)
- kcc-2 (K+/Cl-Cotransporter)
- ZK550.6 (putative phytanoyl-CoA dioxygenase)
- catp-1 (Cation-transporting P-type ATPase N-terminal domain-containing protein)
- asb-2 (ATP synthase F(0) complex subunit B2, mitochondrial)
- tbc-14 (TBC1 domain family member 15)
- let-805 (Fibronectin type-III domain-containing protein;SHOCT domain-containing protein)
- hif-1 (Hypoxia-inducible factor 1;PAS domain-containing protein)
- haf-9 (ABC-type antigen peptide transporter)
- nep-2 (Neprilysin-2)
- hacl-1 (2-hydroxyacyl-CoA lyase)
- gob-1 (Trehalose-phosphatase)
- fshr-1 (G-protein coupled receptors family 1 profile domain-containing protein)
- mxl-3 (Protein mxl-3)
- cpz-2 (cathepsin X)
- vha-16 (V-type proton ATPase subunit)
- rig-6 (Contactin rig-6)
- F54D1.6 (uncharacterized protein)
- deb-1 (Vinculin)
- inx-16 (Innexin-16)
- dpyd-1 (Dihydropyrimidine dehydrogenase)
- C18B2.5 (G domain-containing protein)
- lfe-2 (Inositol-trisphosphate 3-kinase homolog)
- fozi-1 (Formin-homology and zinc finger domains protein 1)
- trak-1 (HAP1 N-terminal domain-containing protein)
- tat-2 (Phospholipid-transporting ATPase)
- tdo-2 (Tryptophan 2,3-dioxygenase)
- bli-3 (Dual oxidase 1)
- pgp-10 (P-GlycoProtein related)
- ppm-2 (putative protein phosphatase 2C T23F11.1)
- kin-2 (cAMP-dependent protein kinase regulatory subunit)
- got-1.2 (Aspartate aminotransferase, cytoplasmic)
- pcp-3 (Peptidase S28)
- acy-3 (adenylate cyclase)
- klf-1 (Kruppel-like factor 1)
- vab-19 (ANK_REP_REGION domain-containing protein)
- hpd-1 (4-hydroxyphenylpyruvate dioxygenase)
- mans-2 (Mannosyl-oligosaccharide 1,2-alpha-mannosidase mans-2)
- abt-4 (ABC transporter domain-containing protein)
- eef-1A.2 (Elongation factor 1-alpha)
- bcat-1 (Branched-chain-amino-acid aminotransferase, cytosolic)
- mca-3 (Calcium-transporting ATPase)
- pmt-1 (Phosphoethanolamine N-methyltransferase 1)
- vha-20 (Renin receptor-like C-terminal transmembrane spanning segment domain-containing protein)
- daf-22 (Non-specific lipid-transfer protein-like 2)
- sma-5 (Mitogen-activated protein kinase sma-5;Protein kinase domain-containing protein)
- ceh-18 (Homeobox protein ceh-18;POU domain protein)
- tpa-1 (Protein kinase C-like 1)
- vha-6 (V-type proton ATPase 116 kDa subunit a 3)
- unc-49 (Gamma-aminobutyric acid receptor subunit beta;Neur_chan_memb domain-containing protein;Neurotransmitter-gated ion-channel ligand-binding domain-containing protein;Neurotransmitter-gated ion-channel transmembrane domain-containing protein;uncharacterized protein)
- C37C3.2 (Eukaryotic translation initiation factor 5)
- soc-2 (Leucine-rich repeat protein soc-2)
- bar-1 (Beta-catenin/armadillo-related protein 1)
- pat-12 (Protein pat-12)
- egl-8 (1-phosphatidylinositol 4,5-bisphosphate phosphodiesterase;1-phosphatidylinositol 4,5-bisphosphate phosphodiesterase beta egl-8;Phosphoinositide phospholipase C)
- kcc-1 (K+/Cl-Cotransporter;Solute carrier family 12 member 6)
- alp-1 (LIM zinc-binding domain-containing protein;PDZ and LIM domain protein Zasp)
- lonp-2 (Lon protease homolog 2, peroxisomal)
- catp-5 (Cation-transporting ATPase;Cation-transporting ATPase catp-5)
- pgp-3 (Multidrug resistance protein pgp-3)
- adt-2 (A disintegrin and metalloproteinase with thrombospondin motifs adt-2;Peptidase M12B domain-containing protein)
- gpd-3 (Glyceraldehyde-3-phosphate dehydrogenase 3)
- smp-2 (Sema domain-containing protein)
- eps-8 (SAM domain-containing protein;SH3 domain-containing protein)
- tub-2 (Tubby C-terminal domain-containing protein)
- act-5 (Actin)
- Y47G6A.5 (Tyrosine-protein kinase)
- nhl-1 (RING finger protein nhl-1;RING-type domain-containing protein)
- saeg-1 (Suppressor of activated egl-4 protein 1)
- dhcr-24 (Delta(24)-sterol reductase;Delta(24)-sterol reductase homolog dhcr-24)
- lev-11 (Levamisole resistant protein 11;Tropomyosin;Tropomyosin isoforms a/b/d/f;Tropomyosin isoforms c/e)
- nhx-8 (Sodium/hydrogen exchanger)
- sdha-1 (Succinate dehydrogenase)
- ctl-2 (Peroxisomal catalase 1)
- pcp-1 (Putative serine protease pcp-1)
- gcp-2.1 (Glutamate carboxypeptidase 2 homolog)
- nhx-2 (Na(+)/H(+) exchanger protein 2)
- pde-6 (Phosphodiesterase;putative 3',5'-cyclic phosphodiesterase pde-6)
- snf-3 (Sodium- and chloride-dependent betaine transporter)
- mca-2 (Calcium-transporting ATPase)
- ets-4 (Transcription factor ets-4)
- gpd-2 (Glyceraldehyde-3-phosphate dehydrogenase 2)
- ctsa-2 (Carboxypeptidase)
- ZC190.4 (SAM domain-containing protein)
- cpna-1 (Copine family protein 1)
- bas-1 (Aromatic-L-amino-acid decarboxylase)
- dhs-28 (Ketoreductase domain-containing protein)
- strt-10 (START domain-containing protein 10)
- Y70G10A.3 (Solute carrier organic anion transporter family member)
- gba-1 (Putative glucosylceramidase 1)
- pat-2 (Integrin alpha pat-2)
- acox-1.6 (Acyl-coenzyme A oxidase)

Gene list: negative regulation of lipid storage (GO:0010888)
